Organism: Xenopus laevis
Source: Gene Ontology annotations
Aspect: biological process
Evidence codes: ISS sequence or structural similarity

Genes annotated directly (3):
- dgat2.L (diacylglycerol O-acyltransferase 2 L homeolog): acts upstream of or within, ISS
- mogat2.2.L: acts upstream of or within, ISS
- mogat2.L: acts upstream of or within, ISS

GO term: monoacylglycerol biosynthetic process
The chemical reactions and pathways resulting in the formation of monoacylglycerol, any ester of glycerol in which any one of its hydroxyl groups has been acylated with a fatty acid, the other being non-esterified.
Identifier: GO:0006640
Synonyms: monoacylglycerol anabolism; monoacylglycerol biosynthesis; monoacylglycerol formation; monoacylglycerol synthesis; monoglyceride biosynthesis; monoglyceride biosynthetic process
Parent terms: is a monoacylglycerol metabolic process; is a acylglycerol biosynthetic process
